RPL17
Homo sapiens, Harmonizome dataset Pathway Commons Protein-Protein Interactions

ribosomal protein L17. Ribosomes, the organelles that catalyze protein synthesis, consist of a small 40S subunit and a large 60S subunit. Together these subunits are composed of 4 RNA species and approximately 80 structurally distinct proteins. This gene encodes a ribosomal protein that is a component of the 60S subunit. The protein belongs to the L22P family of ribosomal proteins. It is located in the cytoplasm. This gene has been referred to as rpL23 because the encoded protein shares amino acid identity with ribosomal protein L23 from Halobacterium marismortui; however, its official symbol is RPL17. As is typical for genes encoding ribosomal proteins, there are multiple processed pseudogenes of this gene dispersed through the genome. Alternative splicing results in multiple transcript variants. Read-through transcription also exists between this gene and the neighboring downstream C18orf32 (chromosome 18 open reading frame 32) gene. [provided by RefSeq, Dec 2010] (NCBI Entrez Gene Database, 6139)

Link: http://www.ncbi.nlm.nih.gov/gene/6139
Set type: interacting protein
Association: protein-protein associations from low-throughput or high-throughput protein-protein interaction data
Measurement: association by data aggregation

Genes (2009):
DDX41, EIF2S3, TRIP12, AUP1, TRMT61A, FKBP8, WDR43, MSI2, LYPD3, TIAL1, RPL22, UBR4, U2AF2, XRCC1, MED23, RTRAF, CCT8, EIF3G, NRIP1, ABCD3, EPS15, FAR1, ALKBH7, H2BC12, HDAC6,
CBL, EPB41L2, ARSB, SIN3A, NELL1, SF3B2, BRIX1, PPP2CA, LIG3, TUBA1A, PLRG1, CSTF3, POLR3F, UPF1, BAZ1A, CWF19L1, PPP2R1A, PLOD3, DECR1, TNK1, TP53BP1, RAB7A, RAD23A, ESYT2, MED27,
CCNT1, RDX, NUP205, AP2B1, UBE2NL, ZNF346, NIPSNAP2, SNAP29, RPS12, SART3, CHM, SEC11C, ZNF326, KRT31, PPIG, EIF6, TOP2A, IQGAP2, H2BC5, EIF3B, ELAVL1, CAPRIN1, AP2A2, H2BC14, ATP5F1D,
MRPL19, EEF1A1, TOMM70, DDX3Y, LAMB1, MAGED1, BAX, BMP2K, FASN, SMU1, ASPH, VCAM1, DNAJC10, PIM1, CALM1, POLR1A, HSPA7, DLX4, SNX3, SPCS2, CMSS1, ATIC, KRT13, SGO2, PHB1,
BCLAF1, SURF6, RBM28, CPSF6, RPL35, ZFR, GRB7, RPL18A, INCENP, POM121, ZNG1F, GNAI1, ESRP2, SNRPF, DARS2, KIFC1, RPS2, PPT1, KRT19, PNO1, SDAD1, EIF3F, RBM19, RPL29, PCNA,
ATXN10, MSN, DAP3, ARF1, TP53, DRG1, RPL3, MRPS21, RNASEH1, HSP90B1, PHF3, DUS3L, MAIP1, RPS4X, ARG1, VAMP8, GMPS, PPP2R5E, TMED9, ANXA2, HSP90AB1, SMCHD1, PRRC2C, CRYBG1, SPTLC1,
RRP12, PRSS1, CAD, SAFB2, LSM4, MICU2, ISG20L2, NUFIP2, HSPE1, RIMS2, H2AC19, CLTA, RFC4, HARS2, RBM43, DYNC1I2, PRKCSH, PES1, MACF1, RPS6KA1, PNKP, SUPT4H1, SEC61B, SDHA, PHLDA1,
ANKRD17, RPL14, PPP4C, PSMC6, DKC1, SEC31B, SARS1, MYO1C, ANXA1, MELK, NEFH, BSG, RCC1, UFL1, SKA3, SQSTM1, DHX37, RFC5, ATP5PF, SLC3A2, EXOSC6, EEF2, SFXN1, COIL, CCT7,
KHSRP, QKI, S100A9, CIRBP, GNAI2, EBNA1BP2, GAK, NARS2, CELF2, INTS1, PTRH1, CNBP, HNRNPL, ZC3H13, SYNE1, ACTR3, VMAC, AKR7A2, CCT4, KRT32, SYMPK, TMEM205, SSR1, LMAN1, UBB,
ATP5F1C, PCBP1, TF, HNRNPA2B1, HSP90AA1, TRAPPC3, R3HCC1, WRAP53, COLGALT1, HNRNPH1, TUBB4B, FLII, ASAH1, MYLK2, UQCRC1, SKA2, RANBP2, PUS7, COXFA4, SMC3, POLR2C, GNB4, POP5, EWSR1, PSME3,
AURKA, DHCR7, PPP2CB, HSD17B8, CTNNB1, TTC1, RBM22, HNRNPR, GRWD1, CAMK2G, LYN, SAMM50, RPL11, CDH1, PPP2R5C, MYO1D, RCC2, RBM4, RPL6, SCAMP3, CHTF18, RARS2, FANCE, INPPL1, SEPTIN11,
PSMB6, ACLY, SKA1, CLIC1, ECPAS, TOP1, FUBP3, COX17, RPUSD3, FLOT1, SLC2A1, GOLGA3, NUDT21, CCDC59, C19orf53, UTP23, MED4, AGO1, POLR3B, DDB1, LDHB, ATAD3A, SEC11A, KIF2C, FARP1,
SRSF9, AIMP1, TARS2, GART, PSMA5, CCAR1, MRPL9, PSMA7, CHLSN, STAT2, UBE2N, SPOUT1, PRKAG1, UTP3, EXOSC9, AFDN, MTREX, PLK1, HM13, EPB41L1, PPA1, RPF2, EXOSC5, A1CF, TMEM214,
DDX28, INTS10, CPM, MYH7, GYS1, RAC1, YTHDF3, DBN1, PCYOX1, SRSF7, CCT3, INF2, NAA38, KRT4, PPP2R5A, MRPL43, MACROD1, POLDIP3, TLN1, USP39, CYB5R3, IK, TPI1, PCCB, CANX,
LRRC1, POLRMT, PUM3, HNRNPM, PAFAH1B3, ITGA4, PFN1, NARS1, DYNC1LI1, RECQL, TTN, CPT2, COPS5, RPS27L, DLAT, BUD23, RPS10, HDLBP, NOP58, SEPTIN7, RAMAC, VCL, API5, CDC40, ACOT9,
RPL7A, ACAD11, NSUN2, SYNGR1, ZCCHC3, EIF3C, ITSN2, COPB1, CTNNA2, RPS8, CHCHD1, TIMM10, MYH13, NUAK1, VTA1, DNTTIP1, RPP38, MET, POLR2E, SNW1, AP2A1, IARS1, PCCA, DES, MED14,
PSMD13, PSPC1, H2AC13, GOLGA7, PYCR2, STIP1, ATP5F1B, LYZ, H2BC18, HPSE, PRKAB1, FLNA, MED24, ACAT1, SIPA1L2, STRAP, HMGB1, SSR4, CEPT1, LSM1, INTS3, DIS3, LYPLA1, RPS19, PC,
PRPF19, TOP2B, HNRNPA1, TIMM50, RPS21, H3-3A, SREK1, H2BC15, SHMT2, ANKFY1, CNN1, FLG2, SKP1, GUF1, NIPSNAP1, TIA1, NTPCR, MTDH, SNRPB2, MISP, EIF1AX, UBE2C, ALKBH2, ACTN1, DLD,
TSLIG3C, STAT5B, LIMA1, HSPA1L, LUC7L2, SVIL, MAZ, BOLA2, PRKAB2, PUS7L, GLYR1, RPS17, SF3A2, PSMB4, PRKACA, PLEC, RBM27, SUSD1, TTC9C, ADAMTSL4, CDIPT, SEPTIN2, GCN1, ERI1, PBRM1,
ALYREF, INTS13, PPID, WDR18, DSC1, ASCC2, ZNF512B, ZRANB2, SCN1A, TFG, ZCCHC8, H2AC20, ACTN3, M6PR, RPL27A, SRSF2, POLR1C, TXN, RANGAP1, RPL38, POLD1, SLC25A12, HSPA9, POP1, RPN1,
EIF4A1, MTHFD1L, TALDO1, ICAM1, IQGAP1, POLG, CDK3, SET, PPP1R12A, CRNKL1, UNC45A, HADHA, MRM1, FANCI, TBKBP1, TNIK, KPNB1, YARS1, USP10, ZNF638, LARP7, COASY, NOP10, SRSF8, DNAJA4,
SNRPA, ZSWIM9, TOMM34, POLD3, H2AC14, DSG2, G3BP2, GLRX3, MMS19, EIF4B, ILF3, LGALS7B, TRAP1, PGAM5, PUS1, STUB1, SSRP1, MRTO4, RCN2, PURA, RPL30, HBA2, H1-10, TAF15, KRT9,
GALK1, CDCA4, SRSF11, PRMT1, RPS6KA3, NPM1, SLC1A3, SRSF12, TRIM28, PPIE, HSPBP1, RARS1, GSTP1, DBR1, TMEM33, EXOSC2, MYH9, HSD17B10, PPP1CB, ESD, PTPRD, SRSF3, RFC3, CAMK2D, PGD,
PAIP1, KRT6A, ASCC3, CASC3, FSCN1, SRSF4, CWF19L2, EXOSC7, OGT, SMURF1, HMGA2, CAMSAP3, EIF4G3, POLR1E, PPP1CA, DEK, LARS1, SSBP1, ATP9A, PDCD6, SON, PINX1, PYM1, MRPL16, PRKAA2,
TNPO2, NBPF8, STON2, GTF3C1, OXSR1, U2SURP, CKAP5, ABCG2, DDX1, MRPL11, ZMYM1, SF3A3, RPL7, RAD21, DSG1, COPB2, TBK1, RAD50, SEC16A, MYO3B, PEG10, RFT1, LGALS1, FTSJ3, COX5A,
PYCR3, AIFM1, PRPF6, CWC15, P4HB, HNRNPA3, MYL4, IMPDH2, SGPL1, PDIA4, SMARCA5, HSPA8, SNRNP40, SLC4A5, TMED2, PUF60, RPS15, POLR3C, FGFBP1, UBR3, DDX5, RPL15, ELF1, CCDC124, RFC2,
TYMS, DIAPH1, CDK1, POLDIP2, POLR3D, CSNK1A1, SUPT5H, RPL34, CD81, LSM2, RBM10, APOE, PCMT1, PREPL, TSLIG2, NUP50, INTS14, RBMXL1, SYCP2, PSMD1, TNPO3, MYH7B, CYCS, MRPL41, RPL13,
BZW1, METTL17, CHTOP, NCOA3, H2BC9, H1-2, PIGK, MRPS18B, RRP1, NCCRP1, ASB2, TOP3A, TRIM24, RBM39, HNRNPF, ESR2, POLD2, CMYA5, FIP1L1, AK2, RPL36AL, PACSIN3, HBE1, MRPL15, STOML2,
HNRNPK, CCT2, TECR, HEATR1, KRT18, GSTT1, COL8A1, GOLGA2, EEF1A2, ELOB, RPL32, RBMXL2, DDB2, FXR2, PSMD12, ZFP91, TAGLN2, DHX30, PCBP3, EPN1, SCAF1, BRD8, LYPLA2, ARCN1, SERTAD4,
RBM12, COPG2, SPRR1A, RPL23A, ESYT1, CALR, DNAJB5, DYNC1H1, PWP2, MAGOH, ALDOA, CHCHD3, CLPX, YBEY, TPM4, FERMT3, ABT1, UBTF, BIRC5, CNOT1, KRI1, DDX55, ZNHIT3, ECH1, H1-4,
SEC24C, POLR2D, AARS1, ARF5, RPL8, LLPH, SPRR1B, RNF2, RPS5, CHMP2A, UCK2, MARK4, PTBP1, PSMD2, KANK2, CCDC106, COX4I1, SSB, TRMT2A, RRP9, PDCD10, XPA, MRPS22, RASAL3, SNRNP200,
NOC3L, CLPB, ITGB4, CSE1L, ARID3A, VIM, DTYMK, RNMT, MCM6, KRT10, TFRC, HNRNPH2, NFAT5, ACTG2, SV2A, UBN1, RPA2, MSH2, AKAP8, PUM1, TMX1, MIF, KRT8, GIGYF1, NIP7,
NOB1, CHERP, SPCS3, KHDRBS1, BCAS2, PIK3R2, RALY, CNTRL, ITGB1, EPB41, MAPK14, SUGP2, SNRPD2, TFAM, RPS13, SRRM2, YTHDF1, MAP4, CSNK2B, DOK6, ALG1, RAN, RBM8A, FEN1, BLVRB,
ACTA2, STK4, RPS6, PRKRA, KRT2, VARS1, HR, HNF1A, EIF4H, PPP6C, NSUN4, NDUFS7, PIK3R4, RAVER1, S100A8, NCBP1, UBC, KRT14, ZC3HAV1, PATZ1, ATP1B3, PIN1, PKN1, SLC25A6, ATAD3B,
MVP, MYH4, RPL3L, KRT16, H2AC7, LAMB2, LMNB1, FYTTD1, RPS19BP1, RBM15, ACTN4, PURB, MARS1, EIF3L, RNF149, MYO18A, HP1BP3, HMGA1, RCN1, CAMKK2, GNB1L, EMG1, GNL3, HKDC1, CFAP410,
PRDX6, THEM6, PRPF4, CHD3, STK3, PIP, COL17A1, RBM17, LIN28B, EIF3M, JUP, SRSF1, ACP1, EIF3A, CAMK1D, FBXO22, UBA52, LARP4, PBXIP1, SOX9, MTOR, WDR6, MED17, RPS3, MRPS23,
SPATS2L, LUC7L3, SYK, PRP4K, HDGF, MAD2L1, FBXL13, TOMM22, POLR3A, LETM1, DYNC2H1, TUBB, DLST, NDUFAF4, POLR2A, PAICS, CLTC, RPS4Y2, SF3B4, RPL23, MRPL45, CPT1A, POU2F1, HNF4A, YARS2,
MRPL48, HNRNPDL, ABHD12, ASF1A, MICU1, SEMG2, HADHB, XAB2, DDX54, RPS7, APRT, TOX4, ACIN1, LAS1L, CFL1, METTL16, PSMD3, SLC25A18, LRPPRC, VAPA, PKP3, CELF1, ERH, PABPC3, MLLT1,
NOC4L, KLF16, ATXN2L, RPS24, RMDN3, NDUFA8, POLR1D, NHP2, MRPL12, MCCC2, HRNR, MRPS35, PECR, RUVBL2, CCDC47, IGHG1, HMGB3, APOB, MAPK1, RPS14, PLOD1, PRKCA, RRBP1, MATR3, TDRD5,
DHRS7B, MRE11, KRTCAP2, SRPRA, RPL36, H2AX, RAB35, CCT6A, PTCD3, DCXR, CAND1, GANAB, TRMT6, SRPRB, PHGDH, MRPS17, LIN7C, KPNA2, DHRS2, CSNK1A1L, KPNA3, URB1, PRPH, IGF2R, NELFE,
FARSB, MYO6, MARK1, ARFGEF2, EEF1A1P5, EIF2AK2, SNRPD1, MCCC1, SUB1, AP2S1, CHP1, RPL10A, GNB3, FAM120A, HBG1, AKAP1, CTNND1, IST1, SEC61A1, DNAJB6, DDRGK1, SLC1A5, DHX9, SPTBN1, YES1,
HACD3, CKAP4, GVINP1, DNAJC13, PSMB1, RPS27A, XRN2, SUMO1, MRPL44, NDUFAF3, SNRPB, SPCS1, EIF2S2, HS2ST1, DRAP1, RPLP1, IRS4, KRT7, ATP5MK, STAT3, POLR2B, TCP1, KCNAB2, RRAS2, PDCD6IP,
COX6C, ANP32B, PDHA1, EIF5B, HSD17B12, CDC42, PPP2R2B, VPS35, ANKHD1, IPO7, DIS3L2, RBBP4, CYB5B, PCM1, DDX20, PKN2, RPS20, ATP1A1, IGF2BP3, TUBB2A, HSPD1, POLG2, KRT81, RPA1, ANAPC5,
EP400, KCTD12, DDX18, ANO5, PNPLA6, ENO1, RPS9, SMARCA4, PABPC4, NUDT3, MRPS28, SLC27A2, SRSF6, GNAS, NUCLEOLIN, MEMO1, UHRF1, APOBEC3C, BANF1, ARPC3, TSLIG3B, GID8, ATP5PD, LAMP1, NQO2,
DHX36, NUDT16, MED1, GDF15, XRCC5, FBL, COPA, MYL6B, RTCB, RICTOR, CHMP4B, HNRNPUL1, UTP18, EIF2B4, ASF1B, ADAR, ACACB, SRM, SF3B1, HDAC1, MRPS31, AP1B1, PSMA1, CTBP2, KIF2A,
MDM2, UBE2M, RPS3A, DHX38, YWHAE, MCM3, TEX10, SRRT, MTFMT, RNPS1, NME4, CSTA, AAK1, SND1, DNAJA2, MRPS26, EPS15L1, RAP2B, PELP1, RAB14, CCDC88C, UBAP2L, RANBP1, DAD1, SF1,
MYBBP1A, UTRN, CAT, POF1B, DYNLL1, MPO, SYNGAP1, PTK2B, RPS11, FAU, VARS2, PSMC2, NOP16, FASTKD2, TNS2, HK2, GLUD1, SCAP, H2BC3, CUL3, SNRNP70, NAPA, FLNB, NAA15, GTPBP4,
ARMC8, MCF2L, H3C15, HTATSF1, PNP, OGDH, CLCF1, SMARCC1, THYN1, SLC16A1, SLC25A5, PTCD1, FOXK1, PSMC3, MYL6, TRMT112, GOLGA4, LRRK2, PNKD, CENPV, MDN1, CNP, PICALM, FLG, TBL2,
CCDC12, PSMA3, UBR5, NUP153, PTPRF, DDX23, KIDINS220, DNAJB11, DDX17, ERBB2, SRSF5, U2AF1, MED12, ZC3H4, VCP, NFX1, MYC, GCC2, TJP2, H1-1, ILF2, SIK3, PPP1R10, EDC4, POLR1G,
ME2, YWHAZ, PTPN11, PRMT5, RPS18, ATP5MF, GEMIN2, ERLIN1, EIF3D, MGME1, EIF3E, CGN, RPP30, ELOC, SDHB, NUP188, NOLC1, EEF1B2, NAP1L1, FXR1, MOGS, BAG2, PFKL, RPS27, LRRC47,
SHOC2, HEATR4, MCM2, NELFA, PTPN23, FOLR1, EML4, EZR, GP1BB, SLC25A4, RPL26, WNK4, PRRC2A, LUC7L, EXOSC1, AHNAK, PSMA2, CDCA8, SCAF11, TMED10, RPL21, MAP7, TMOD3, AIMP2, MYL12B,
PAN2, PPIL4, ANKRD30B, AFG3L2, POLR2I, RPS16, ST13, SCO2, ADD1, RBM47, MAPKAPK2, IMP3, HSPA6, TUFM, C3, KRT33B, BAIAP2, SEPTIN9, MARCKSL1, TARDBP, APEX1, FKBP4, MTHFD1, GAPDH, SURF4,
PRPF8, HNRNPCL1, TUBB4A, AURKB, MAPK8, PPIH, HDAC2, THOC2, TDP1, SEC13, TSR1, ISY1, SERAC1, H2AC4, ZC3H14, AGBL1, PRKDC, GTPBP10, AUH, SRP9, AP2M1, TAF1, VPS13D, RPS23, GEMIN5,
SF3B5, RECQL4, CAVIN1, TMEM109, DDX42, RPL10L, NPLOC4, MRPL22, DNMT1, CHCHD6, PSMC1, G3BP1, COPE, COBLL1, EIF2S1, VPS13A, PYCR1, RPS4Y1, XRCC6, REPIN1, SMARCAL1, RUVBL1, RPL26L1, SEC31A, NELFCD,
CCDC9, ACSM3, DHX16, HSD17B4, MED16, CALD1, ATP2B4, NEXN, SMARCC2, SNRPC, CDC5L, LARP1B, RPS28, POLR2H, POLR3H, SERPINB12, PSMC5, GTF2I, LRRC59, IMMT, RTN4RL2, AKAP9, CAPN1, PPP2R1B, MRPS12,
NOP14, CTSH, NOA1, GAR1, NACA, BRI3BP, IDS, PPIL1, PRKCD, SIRT1, LDHA, RPA3, HIP1, DHX15, H2AJ, CTTN, DAZAP1, MOV10, TRIM69, PRPF3, NDUFA2, FMR1, CRYZ, SLC25A13, RPL24,
CPSF2, SF3B3, THAP11, CACYBP, TFPI, RBM26, EPHX1, YTHDC1, ZC2HC1A, MBNL1, YBX3, TSN, GRB2, EIF4A3, PABPC5, GTF2B, EXOSC10, RFC1, ATP5MG, MRPS5, HSPA4, QARS, FYN, TUBB6, PSD4,
CWC22, NME2, CBX3, TRIM29, SCYL2, LARP1, PROSER2, EGFR, YTHDF2, RBBP7, TFB2M, H2BC17, DDX6, USP7, NUP210, MAGOHB, PWP1, FER, TGS1, AQR, CDK2AP1, EEA1, INTS15, PPIA, HSDL2,
MLLT11, FOXK2, RAB21, DHRS7, FAM162A, SSR3, RPS26, SDCBP, SAR1B, MARK2, MARCKS, RPL35A, PATL1, SRRM1, XPOT, MYH14, CPSF1, KRT17, WDR62, TUBB3, TUBA1B, SIK2, NDUFA5, LYAR, DDX46,
LONP1, PDPK1, EIF4G2, DPY30, CCDC86, DDX21, MCM5, LACTB, DNAJA1, AKAP8L, SLC7A6, RSL1D1, PRDX1, STAU1, MCM4, MLF2, SUPT16H, TASOR2, ACOT8, NONO, LSG1, NOP53, LGALS3BP, KLB, EEF1G,
KPNA4, PRDX2, PDF, MKI67, MSH3, PTBP3, PSMB2, NQO1, KRR1, PARP2, NOP9, PARP1, STOM, SAP18, LUZP2, ATF2, ARL2, PLCD3, SENP3, MORF4L2, SLC25A11, SACK1H, MRPS7, H2BC11, NDUFS3,
ESF1, MRPL18, KRT15, ETF1, TTC21B, MARK3, ARL8A, RANBP9, ACSM2B, EPPK1, GPATCH4, IPO5, UTP14A, ATP5PO, ATP5F1A, PSMD9, POTEF, APTX, SLC37A4, CMAS, ARAP1, MRPS15, MRPS14, MIDEAS, EHHADH,
GTF3C5, VAT1, BAIAP2L1, HIP1R, EIF3H, DNAJC9, CLASP2, PABPC1L, PEG3, GSK3B, ACOX1, IGF2BP1, ACTR2, PRKAA1, HEXIM2, STK33, YWHAB, SCAF4, NCAPD3, WDR5, RAB6A, RPL13AP3, ACTC1, TGM3, ESR1,
NUMA1, EFTUD2, UQCRC2, SLC25A1, SPECC1, NUDC, LSM6, GSPT1, XPO5, TOGARAM1, JUN, PRDX4, MACROH2A1, CRCP, NOL7, LSM14B, ARID3B, MRPS18C, KRT80, DYNC1LI2, FUS, MAP3K11, LSM14A, RPS26P11, H2BC26,
PABPC1, ALDH3A2, TPM3, EPRS1, PHF5A, VDAC2, SATB1, GTF3C3, KRT6B, MED13, H2BC12L, RBM3, AGRN, KATNAL2, RPL37, RAB11A, EIF4G1, AGFG1, NDUFA13, PXN, DARS1, LAMA5, DNAJB1, OSBPL8, H4C6,
RBM7, RPL18, GNB2, AGO2, MRPS34, SPTBN2, CKB, EIF2A, RBM42, TJP1, BYSL, IFI16, PFKP, LMNA, H2AC25, RPS25, SFPQ, MAPRE1, RAB10, H1-0, DDX27, CCDC85C, KPNA6, RAB1B, DNAJC11,
RBM25, DDX47, PSMA6, CSDE1, CSTF2, HSPA1B, FLNC, CCT5, MAP1S, HCFC1, PNN, HNRNPA0, NSRP1, LSM3, HNRNPA1L2, ATG2A, HCFC2, MLEC, ACACA, LLGL2, HSPH1, TCOF1, SYNCRIP, DDX39B, PGRMC2,
PSMC4, ARHGEF2, DSP, NOC2L, NMT1, PPP1CC, RPS29, POLR3E, GOLGB1, RPS15A, DPM1, STRBP, GRSF1, RPL5, EEF1E1, S100A10, GFAP, BMS1, HNRNPUL2, HSPB1, RPL13A, NUSAP1, C8orf33, SRI, DIMT1,
TMPO, RTCA, DHCR24, ATP5ME, H3C2, CSTF1, BICD1, GNB1, THOC6, RPLP2, ALDH18A1, ZMPSTE24, RPUSD2, ARRB1, TM9SF2, NOM1, STMN1, RRP1B, SEC22B, MRPL40, NME1, DECR2, RPN2, GNL2, MRPS9,
TRMT61B, CTSD, YWHAQ, DST, HBG2, SRP14, TRIM25, SDF4, TOE1, MYO1B, GPRC5A, BPIFC, MRPS27, ANP32A, EXOSC4, ALKBH5, SERPINB4, POLB, DDOST, PKM, ZC3H15, SRPK1, GSK3A, MPHOSPH10, YBX1,
CAPZA1, CEP76, POTEE, CPSF3, SNU13, SCRIB, C1QBP, ZYX, RPS6KA4, NOMO3, VPS41, RAB5C, SMC1A, GNG12, SMC2, SNRPA1, SLC25A3, H3-4, MPG, PTRH2, SNUPN, SPTAN1, LARP4B, LSM7, RPL31,
DNAJC7, HEXIM1, DNM2, CWC27, MTA2, NOP56, HMGB2, NUFIP1, DICER1, SNRPN, EIF3I, SOX15, PFDN2, PSMD11, RRS1, IGSF8, SLTM, RPL37A, ALPG, ERLIN2, FN1, DDX3X, H2BC21, XPO1, NKRF,
TARS1, RPS6KA6, STK31, PHB2, TRIM56, GTPBP1, DDX39A, EMD, CDC16, WDR36, RPL28, VASP, UBL5, SERBP1, SACM1L, H1-3, SLX9, MAP1B, DDX50, EEF1D, HNRNPU, TTLL12, GSTK1, SMTN, ACTL6A,
BUB3, PGRMC1, LAD1, MYH10, HNRNPLL, ACTB, VDAC1, SRSF10, SHROOM3, ACO2, NFATC2IP, RPSA, CTNNA1, SF3A1, CTCF, RACK1, GEMIN4, NUP93, MAGT1, RPLP0, TUBA4A, PABPN1, HSCB, SMN2, TPR,
LYPLAL1, PRKAG2, HNRNPD, TUBG1, ZC3H18, SYNJ2BP, SUPV3L1, FLOT2, TNK2, ABCE1, THRAP3, BUD31, IGF2BP2, HSPA5, SPR, GRPEL1, PSIP1, ATP5PB, ATP2A2, RAC2, RPL27, NUP155, ABCF1, TIMM23, CAPZB,
YWHAG, PTGES3, TCERG1, ZC3H11A, TUBA1C, GTF2E2, NOP2, CRKL, EPB41L5, CHD4, CGGBP1, DDR1, EXOSC3, PRPF31, KRT1, PPL, NELFB, RPL4, PRDX3, RPL12, PSMA4, H2AC6, KCNAB1, SFN, GPKOW,
IRAK1, KRT77, SNRPD3, PSMD4, FUBP1, HNRNPH3, GSN, MRPS16, ZNHIT6, CAPNS1, TBC1D15, TRA2A, HBZ, ITGA5, PMVK, SLIRP, NUP214, NDUFS1, LMAN2, PDHB, MGMT, NAT10, SLC7A5, H2AC1, EIF3K,
CSNK2A1, GTF3C2, KRT73, KPNA1, PCBP2, SNRPE, CPSF7, H2BC7, DLGAP4, CALCOCO2, S100A7, RPL10, KRT5, RBM14, H2AC12, CLPP, TNPO1, RAP1B, THBS1, GTF3C4, SMC4, ALPP, MDH2, HNRNPAB, KRT85,
DR1, ULK3, GNAI3, RPL36A, HAX1, KARS1, PAK1IP1, FAM186B, SART1, PRPF40A, HEBP1, DCD, TANK, CAVIN3, NEBL, PPRC1, ZNF787, PI4KA, CORO1C, RPL19, EIF4E, H1-5, TSLIG3A, PSMD6, RBMX,
MCM7, STK10, KRT78, DDX56, DNAH2, H2BC13, DHX8, NXF1, LSM12, MRPS11, HSPA2, ARPC2, PIP4K2A, AZI2, IKBKE, KTN1, MRPS2, TRA2B, SLC25A10, ALB, BCAP31, HNRNPC, ADD3, HLA-A, H2BC1,
COA5, FANCD2, SRPK2, MSH6, CD2AP, VAMP3, WDR77, BCLAF3, P4HA2
